negative regulation of inflammatory response (GO:0050728)
Rattus norvegicus, miEAA, GO Annotations mature

microRNAs (1):
rno-miR-149-5p
